Relations of Homo sapiens CEBPE in MSigDB transcription factor motif sets, through Pathway Commons

CEBPE has its expression controlled by ELF1; ETS2; MAZ; SP1; SPI1 [PMID 9177240, 10233885, 10330422, 17562868, 18776924, 20661648 and 2 more]; TCF3.